Curated Gene Ontology annotations of one organism
Evidence codes: ISS sequence or structural similarity

mitochondrial inner membrane (cellular component, GO:0005743)
- MT-CYB (Cytochrome b): located in, ISS

Organism: Zapus trinotatus
